Flavobacterium frigoris PS1: curated Gene Ontology annotations
Source: UniProt-GOA
Evidence codes: EXP inferred from experiment

extracellular region (cellular component, GO:0005576)
- HJ01_03463 (Ice-binding protein): located in, EXP PMID:27737617
